Organism: Homo sapiens
Source: Harmonizome dataset DISEASES Experimental Gene-Disease Association Evidence Scores
Set type: disease
Association: gene-disease associations by integrating evidence from experimental studies
Measurement: genetic association by data aggregation from genome-wide association and other genetic association studies

Genes (19):
MICA HLA-DPB1 C6orf15 GPR174 TSHR HLA-A C1QTNF6 SLAMF6 CTLA4 HLA-J MUC21 CHRNA9 ABCF1 FCRL3 ITPR3 ABO RNASET2 TG BACH2

Set: thyrotoxicosis
A thyroid gland disease that is characterized by excess thyroid hormone. (Human Disease Ontology, DOID_7997)
